platelet-type bleeding disorder 21
Homo sapiens, Rat Genome Database disease ontology annotations

A blood platelet disease characterized by increased risk of bleeding resulting from a functional platelet defect. Platelets have decreased or even absent dense bodies and abnormally enlarged and fused alpha-granules, and they show defective secretion and aggregation responses to agonists and that has material basis in heterozygous mutation in the FLI1 gene on chromosome 11q24.3.

Identifier: DOID:0061328
Synonyms: BDPLT21; FLI1-related condition; MONDO:0054577
Parent terms: is a autosomal dominant disease; is a autosomal recessive disease; is a blood platelet disease; is a Hemorrhage
Evidence codes: IAGP association of genotype and phenotype

Genes annotated directly (1):
- FLI1 (Fli-1 proto-oncogene, ETS transcription factor): IAGP from ClinVar; IAGP from OMIM; IAGP from ClinVar PMID:24100448; 3 more
